# BACE1

Organism: Homo sapiens
Source: Harmonizome dataset Pathway Commons Protein-Protein Interactions
Set type: interacting protein
Association: protein-protein associations from low-throughput or high-throughput protein-protein interaction data
Measurement: association by data aggregation

beta-site APP-cleaving enzyme 1. Cerebral deposition of amyloid beta peptide is an early and critical feature of Alzheimer's disease. Amyloid beta peptide is generated by proteolytic cleavage of amyloid precursor protein (APP) by two proteases, one of which is the protein encoded by this gene. The encoded protein, a member of the peptidase A1 protein family, is a type I integral membrane glycoprotein and aspartic protease that is found mainly in the Golgi. Multiple transcript variants encoding different isoforms have been described for this gene. [provided by RefSeq, May 2011] (NCBI Entrez Gene Database, 23621)

Genes (37):
APP ATP1B1 BRI3 CMPK1 COPS5 CSNK1A1 CSNK1D FBXO2 FLOT1 FLOT2 FURIN GGA1 GGA2 GGA3 HNF4A ITM2C KHSRP KLC1 KLC2 KLC3 KLC4 LRP1 MMP2 NCSTN PCSK9
PDIA3 PLSCR1 PSAP PSEN1 RANBP9 ROCK2 RTN1 RTN2 RTN3 RTN4 SELPLG UBC

Link: http://www.ncbi.nlm.nih.gov/gene/23621
